Organism: Homo sapiens
Source: Enrichr library BioPlex 2017
Set type: proteins that physically interact with the named protein or belong to its complex
Resource: http://bioplex.hms.harvard.edu/

Genes (19):
APEX2 C11ORF48 CCDC120 CEP72 FAM174A FAS KLHL20 MYCL PFDN4 POLM PROSER2 RAB8B RGS20 SLC5A5 TAFA3 THUMPD3 TINAG VAPB ZMAT5

Set: CTU2
